GO term: cellular response to leukemia inhibitory factor
Species: Macaca mulatta
Database: Gene Ontology annotations
Description: Any process that results in a change in state or activity of a cell (in terms of movement, secretion, enzyme production, gene expression, etc.) as a result of a leukemia inhibitory factor stimulus.
Identifier: GO:1990830
Synonyms: cellular response to CDF; cellular response to cholinergic differentiation factor
Parent terms: is a cellular response to cytokine stimulus; is a response to leukemia inhibitory factor
Aspect: biological process
Evidence codes: IEA electronic annotation

Genes annotated directly (2):
- HNRNPU (heterogeneous nuclear ribonucleoprotein U): involved in, IEA
- SBNO2 (strawberry notch homolog 2): involved in, IEA
